GO term: dermatan 2-sulfotransferase activity
Species: Rattus norvegicus
Database: Gene Ontology annotations
Description: Catalysis of the reaction: dermatan-[core protein] + 3'-phosphoadenylyl-sulfate = [dermatan-sulfate] containing 2-O-sulfo-alpha-L-iduronate + adenosine 3',5'-bisphosphate + H+.
Identifier: GO:0102142
Synonyms: [dermatan sulfate]-L-iduronyl 2-Osulfotransferase activity
Parent terms: is a dermatan sulfotransferase activity
Aspect: molecular function
Evidence codes: ISO sequence orthology

Genes annotated directly (1):
- Ust (uronyl-2-sulfotransferase): enables, ISO
